Organism: Homo sapiens
Source: miEAA, NPInter mature

microRNAs (107):
hsa-miR-106a-3p, hsa-miR-224-5p, hsa-miR-383-5p, hsa-miR-4282, hsa-miR-205-5p, hsa-miR-29a-3p, hsa-miR-532-3p, hsa-miR-138-1-3p, hsa-miR-33a-3p, hsa-miR-182-3p, hsa-miR-500a-3p, hsa-miR-376a-5p, hsa-miR-325, hsa-miR-148a-3p, hsa-miR-26a-2-3p, hsa-miR-139-3p, hsa-miR-586, hsa-miR-502-3p, hsa-miR-3159, hsa-miR-670-5p, hsa-miR-499a-3p, hsa-miR-29b-2-5p, hsa-miR-589-3p, hsa-miR-1915-3p, hsa-miR-302c-3p,
hsa-miR-708-3p, hsa-miR-5590-3p, hsa-miR-23c, hsa-miR-181b-3p, hsa-miR-29c-3p, hsa-miR-222-3p, hsa-miR-628-3p, hsa-miR-183-3p, hsa-miR-369-3p, hsa-miR-31-3p, hsa-miR-142-3p, hsa-miR-760, hsa-miR-136-3p, hsa-miR-3128, hsa-miR-633, hsa-miR-331-3p, hsa-miR-340-5p, hsa-miR-23a-3p, hsa-miR-3163, hsa-miR-382-5p, hsa-miR-188-3p, hsa-miR-302a-3p, hsa-miR-651-5p, hsa-miR-197-3p, hsa-miR-665,
hsa-miR-107, hsa-miR-218-1-3p, hsa-miR-640, hsa-miR-410-3p, hsa-miR-548o-3p, hsa-miR-2116-3p, hsa-miR-374b-3p, hsa-miR-96-5p, hsa-miR-525-3p, hsa-miR-578, hsa-miR-103a-2-5p, hsa-miR-340-3p, hsa-miR-1271-3p, hsa-miR-769-3p, hsa-miR-3143, hsa-miR-1279, hsa-miR-3167, hsa-miR-629-3p, hsa-miR-494-3p, hsa-miR-1260b, hsa-miR-876-5p, hsa-miR-548t-5p, hsa-miR-23b-3p, hsa-miR-493-3p, hsa-miR-548n,
hsa-miR-524-3p, hsa-miR-579-3p, hsa-miR-375-3p, hsa-miR-377-3p, hsa-miR-3148, hsa-miR-4262, hsa-miR-802, hsa-miR-140-3p, hsa-miR-3065-3p, hsa-miR-221-3p, hsa-miR-186-3p, hsa-miR-4266, hsa-miR-551b-3p, hsa-miR-6835-3p, hsa-miR-409-5p, hsa-miR-15b-5p, hsa-miR-643, hsa-miR-129-5p, hsa-miR-759, hsa-miR-543, hsa-miR-1306-3p, hsa-miR-150-3p, hsa-miR-3126-3p, hsa-miR-130a-3p, hsa-miR-548p,
hsa-miR-149-3p, hsa-miR-144-3p, hsa-miR-548c-3p, hsa-miR-1260a, hsa-miR-421, hsa-miR-875-3p, hsa-miR-4257

microRNA set: HNRNPH3
